NADH dehydrogenase (ubiquinone) activity
Dictyostelium discoideum, Gene Ontology annotations

Catalysis of the reaction: NADH + ubiquinone + 5 H+(in) = NAD+ + ubiquinol + 4 H+(out).

Identifier: GO:0008137
Synonyms: ubiquinone reductase activity
Parent terms: is a NADH dehydrogenase activity; is a electron transfer activity; is a proton transmembrane transporter activity; is a oxidoreduction-driven active transmembrane transporter activity; is a oxidoreductase activity, acting on NAD(P)H, quinone or similar compound as acceptor; is a active monoatomic ion transmembrane transporter activity
Aspect: molecular function
Evidence codes: IBA biological aspect of ancestor; IEA electronic annotation; ISS sequence or structural similarity

Genes annotated directly (7):
- nad2: contributes to, IBA | enables, IEA
- ndufs8 (NADH dehydrogenase Fe-S protein 8): enables, ISS
- nad7: contributes to, IBA | enables, IEA
- ndufs7 (NADH dehydrogenase Fe-S protein 7): enables, IEA; IBA
- ndufs4 (ETC complex I subunit conserved family protein): enables, ISS
- nad11: contributes to, IBA | enables, IEA
- nad3: enables, IEA; IBA

Genes annotated directly: enables, IEA (9):
- nad1
- ndufv1 (NADH dehydrogenase ubiquinone flavoprotein 1)
- nad9
- nad6
- nad5
- DDB_G0270104 (hypothetical protein)
- ndufv2 (NADH dehydrogenase)
- nad4L
- nad4
